Organism: Rattus norvegicus
Source: Reactome, Enrichment Map gene sets
Note: members projected from human orthologs

Genes (5):
Aanat, Asmt, Ddc, Tph1, Tph2

Pathway: Serotonin and melatonin biosynthesis
Identifier: 10185153
